# endocytic vesicle

Organism: Aspergillus nidulans FGSC A4
Source: Gene Ontology annotations
Aspect: cellular component
Evidence codes: IBA biological aspect of ancestor; IEA electronic annotation

A membrane-bounded intracellular vesicle formed by invagination of the plasma membrane around an extracellular substance. Endocytic vesicles fuse with early endosomes to deliver the cargo for further sorting.

Genes annotated directly (1):
- ANIA_06341 (coronin): is active in, IEA

Genes annotated directly: is active in, IBA (5):
ANIA_00697, ANIA_03678, ANIA_04915, ANIA_05920, ANIA_06598

Further genes annotated to more specific terms (3):
- ANIA_07016 (AP-2 complex subunit alpha)
- ANIA_07741 (AP-2 complex subunit mu)
- aps2

Identifier: GO:0030139
Synonyms: endocytotic transport vesicle; endocytotic vesicle
Parent terms: is a cytoplasmic vesicle
Child terms with annotated genes: endocytic vesicle membrane (3); clathrin-coated endocytic vesicle (3)
